regulation of T cell differentiation
Gallus gallus, Gene Ontology annotations

Any process that modulates the frequency, rate or extent of T cell differentiation.

Identifier: GO:0045580
Synonyms: regulation of T lymphocyte differentiation; regulation of T-cell differentiation; regulation of T-lymphocyte differentiation
Parent terms: is a regulation of lymphocyte differentiation; is a regulation of T cell activation
Regulates: regulates T cell differentiation
Child terms with annotated genes: regulation of T cell differentiation in thymus (8); regulation of extrathymic T cell differentiation (1); regulation of memory T cell differentiation (2); negative regulation of T cell differentiation (16); positive regulation of T cell differentiation (28); regulation of gamma-delta T cell differentiation (2); regulation of regulatory T cell differentiation (8); regulation of alpha-beta T cell differentiation (23); regulation of pro-T cell differentiation (1)
Aspect: biological process
Evidence codes: IEA electronic annotation

Genes annotated directly: involved in, IEA (5):
ABL1 BCL6 CRTAM PRELID1 TBX21

Further genes annotated to more specific terms (42):
A0A8V0XY91 A0A8V0YNK0 AMBRA1 ANXA1 ASCL2 BMP4 BRD2 DUSP10 EP300 FANCA FOXJ1 FOXN1 GATA3 GLI3 IHH IRF1 JAK3 KCNK18 LOXL3 NCKAP1L NFKBIZ OPA1 PCASP1 PCK1 PIK3R6
PPP1R36 PRDM1 PRKCZ RAG1 RARA RASGRP1 RC3H1 RC3H2 RHOH RUNX3 SHH SOX12 TMEM131L TOX ZBTB7B ZC3H12A ZMIZ1
